# PD182838

Organism: Homo sapiens
Source: Probes & Drugs

Targets (16):
- GABRA1 (gamma-aminobutyric acid type A receptor subunit alpha1): biochemical pActivity 10.32
- GABRA2 (gamma-aminobutyric acid type A receptor subunit alpha2): biochemical pActivity 10.32
- GABRA3 (gamma-aminobutyric acid type A receptor subunit alpha3): biochemical pActivity 10.32
- GABRA4 (gamma-aminobutyric acid type A receptor subunit alpha4): biochemical pActivity 10.32
- GABRA5 (gamma-aminobutyric acid type A receptor subunit alpha5): biochemical pActivity 10.32
- GABRA6 (gamma-aminobutyric acid type A receptor subunit alpha6): biochemical pActivity 10.32
- GABRB1 (gamma-aminobutyric acid type A receptor subunit beta1): biochemical pActivity 10.32
- GABRB2 (gamma-aminobutyric acid type A receptor subunit beta2): biochemical pActivity 10.32
- GABRB3 (gamma-aminobutyric acid type A receptor subunit beta3): biochemical pActivity 10.32
- GABRD (gamma-aminobutyric acid type A receptor subunit delta): biochemical pActivity 10.32
- GABRE (gamma-aminobutyric acid type A receptor subunit epsilon): biochemical pActivity 10.32
- GABRG1 (gamma-aminobutyric acid type A receptor subunit gamma1): biochemical pActivity 10.32
- GABRG2 (gamma-aminobutyric acid type A receptor subunit gamma2): biochemical pActivity 10.32
- GABRG3 (gamma-aminobutyric acid type A receptor subunit gamma3): biochemical pActivity 10.32
- GABRP (gamma-aminobutyric acid type A receptor subunit pi): biochemical pActivity 10.32
- GABRQ (gamma-aminobutyric acid type A receptor subunit theta): biochemical pActivity 10.32
